anterograde trans-synaptic signaling (GO:0098916)
Danio rerio, FishEnrichr library GO Biological Process 2018

Set type: genes annotated to a Gene Ontology biological process

Genes (51):
apba1a, apba1b, cacna1eb, cacnb1, chrm1a, chrm1b, chrm2a, chrm2b, chrna4b, dlg1b, gabra2a, gabrb1, gabrb2a, gabrb3, gabrb4, gabrr1, glra1, glra2, glra3, hdc, hrh1, hrh2b, htr1b, htr1d, htr1e,
htr1fa, htr1fb, htr2aa, htr2ab, htr2b, htr4, htr6, LOC100330554, LOC562831, LOC798522, or90h4, or92a1, or92a2, or92a7, pdyn, penka, penkb, pnoca, pnocb, rapsn, si:cabz01090193, si:ch73-380n15, si:dkeyp-3f10, taar12m, taar19g,
taar19s
